# decreased club cell number

Organism: Mus musculus
Source: Mouse Genome Informatics, Mammalian Phenotype annotations of single-gene genotypes

reduced number of the rounded, club-shaped, nonciliated cells found between ciliated cells in bronchiolar epithelium

Genes whose perturbation gives this phenotype (1):
- Hes1 (hes family bHLH transcription factor 1): Hes1<tm1Fgu>/Hes1<tm1Fgu> PMID:10952889

Further genes annotated to more specific terms (1):
- Wfdc2 (WAP four-disulfide core domain 2)

Identifier: MP:0010949
Synonyms: decreased bronchiolar exocrine cell number; decreased Clara cell number; reduced bronchiolar exocrine cell number; reduced club cell number
Parent terms: is a abnormal club cell morphology
Child terms with annotated genes: absent club cells (1)
